Organism: Homo sapiens
Source: CellMarker 2.0
Tissue: Skin
Condition: normal

Marker genes (8):
- AADACL2 (arylacetamide deacetylase like 2): experiment (PMID 31078570)
- ABO (ABO, alpha 1-3-N-acetylgalactosaminyltransferase and alpha 1-3-galactosyltransferase): experiment (PMID 31078570)
- COL5A1 (collagen type V alpha 1 chain): experiment (PMID 32938213)
- FLG (filaggrin): experiment (PMID 31078570)
- KIAA0319 (KIAA0319): experiment (PMID 31078570)
- LMAN1 (lectin, mannose binding 1): experiment (PMID 31078570)
- NCAPG (non-SMC condensin I complex subunit G): experiment (PMID 31078570)
- RELN (reelin): experiment (PMID 31078570)

Cell type: T helper 2(Th2) cell, Skin
Cell Ontology: CL:0000546
Papers: Genetic Study on Small Insertions and Deletions in Psoriasis Reveals a Role in Complex Human Diseases. The Journal of investigative dermatology 2019 (PMID 31078570) | A Novel Recurrent COL5A1 Genetic Variant Is Associated With a Dysplasia-Associated Arterial Disease Exhibiting Dissections and Fibromuscular Dysplasia. Arteriosclerosis, thrombosis, and vascular biology 2020 (PMID 32938213)
